Organism: Saccharomyces cerevisiae S288C
Source: Gene Ontology annotations
Aspect: molecular function
Evidence codes: IDA direct assay

Genes annotated directly (1):
- NUC1 (ribonuclease): enables, IDA PMID:3286639

Further genes annotated to more specific terms (17):
DPB4 YEN1 YBL055C POL3 APN1 POL31 DIN7 MIP1 EXO1 DPB3 POL2 MRE11 EXO5 APN2 PSO2 TRM2 POL32

GO term: DNA exonuclease activity
Catalysis of the sequential cleavage of mononucleotides from a free 5' or 3' terminus of a DNA molecule.
Identifier: GO:0004529
Parent terms: is a exonuclease activity; is a DNA nuclease activity
Child terms with annotated genes: DNA exonuclease activity, producing 5'-phosphomonoesters (17)
